Organism: Homo sapiens
Source: Enrichr library DisGeNET
Set type: genes associated with a disease
Resource: https://www.disgenet.org

Genes (13):
- EIF2AK1 (eukaryotic translation initiation factor 2 alpha kinase 1)
- EPO (erythropoietin)
- G6PD (glucose-6-phosphate dehydrogenase)
- GCLC (glutamate-cysteine ligase catalytic subunit)
- GPI (glucose-6-phosphate isomerase)
- GSR (glutathione-disulfide reductase)
- HMOX1 (heme oxygenase 1)
- IFNA2 (interferon alpha 2)
- ITPA (inosine triphosphatase)
- PIGA (phosphatidylinositol glycan anchor biosynthesis class A)
- SLC4A1 (solute carrier family 4 member 1 (Diego blood group))
- SPTB (spectrin beta, erythrocytic)
- TPI1 (triosephosphate isomerase 1)

Gene set: Anemia, Hemolytic, Acquired
